# StemCell_Enk06_334genes

Organism: Homo sapiens
Source: GeneSigDB
Tissue: Stem Cell
Study organism: Human
Platform: affy_HG-Focus
Source paper: PMID 16434974, Table21

Table 2. p53 target gene expression changes in intact human epidermis following in vivo UVB irradiation Numbers show fold change of expression

Genes (28):
- ADGRB1 (adhesion G protein-coupled receptor B1)
- APAF1 (apoptotic peptidase activating factor 1)
- BAX (BCL2 associated X, apoptosis regulator)
- BID (BH3 interacting domain death agonist)
- BTG2 (BTG anti-proliferation factor 2)
- CASP6 (caspase 6)
- CCNG1 (cyclin G1)
- CDKN1A (cyclin dependent kinase inhibitor 1A)
- GADD45A (growth arrest and DNA damage inducible alpha)
- GADD45B (growth arrest and DNA damage inducible beta)
- GADD45G (growth arrest and DNA damage inducible gamma)
- GGA1 (golgi associated, gamma adaptin ear containing, ARF binding protein 1)
- GML (glycosylphosphatidylinositol anchored molecule like)
- HERC1 (HECT and RLD domain containing E3 ubiquitin protein ligase family member 1)
- IGFBP3 (insulin like growth factor binding protein 3)
- MDM2 (MDM2 proto-oncogene)
- MDM4 (MDM4 regulator of p53)
- NOX1 (NADPH oxidase 1)
- NOX3 (NADPH oxidase 3)
- NOX4 (NADPH oxidase 4)
- NOX5 (NADPH oxidase 5)
- PERP (p53 apoptosis effector related to PMP22)
- PLAGL1 (PLAG1 like zinc finger 1)
- TP53 (tumor protein p53)
- TP53BP1 (tumor protein p53 binding protein 1)
- TP53BP2 (tumor protein p53 binding protein 2)
- XPA (XPA, DNA damage recognition and repair factor)
- XPC (XPC complex subunit, DNA damage recognition and repair factor)
